Organism: Mus musculus
Source: Enrichr library Allen Brain Atlas
Set type: genes expressed above or below the brain average in a brain structure
Resource: http://www.brain-map.org/

Up-regulated or higher (431):
Camk1d, Ddn, Fgfr1op2, Dkk3, Trpc4, Opn4, Ptger3, Wdr26, Tcn2, Ngf, Adcy6, Ptbp2, Mmp17, Plxna1, Ccng2, Znrf4, Slc25a43, Zfp182, Olfml2b, Lats2, Zfp277, Plxna2, Pfn1, Wfdc2, Lpl,
Sh3bp5, Extl1, Pold2, Ddx3y, Tmem131l, Tcf4, Capn6, Folr1, Dnali1, Prss41, Fam162b, Clock, Arl15, Zbtb16, Ccnd2, Sele, Rab5c, Slc26a5, Pfkl, Eml3, Ncor1, Cdc25b, Chrm3, Rpl7l1, TAS2R16,
Ctps1, Tcp11x2, Slc44a5, Pip5k1a, Slc39a2, Mrps11, Ifitm5, Yipf3, Col4a1, Dusp4, Rabgap1l, Slc36a2, Avpr1a, Mgat4a, Dscaml1, Syce2, Trpv4, Cidea, Pygo1, Dok2, Cbfa2t3, Actbl2, Pde4b, Aph1a, Laptm4a,
Bpifa2, Ryr3, Arhgap39, Gdf5, Slc35f5, Clptm1l, Zdhhc2, Gpat3, Lhx2, Thsd4, Map3k15, Dock7, Lgals3bp, Ttc12, Pde1c, Tle4, Spam1, Mob3a, Nfkbil1, Tns3, Camta2, ZNF658, Cryl1, Wdr72, Ksr1,
Ctrl, Mad1l1, Oca2, Fgf5, Ubxn4, Ergic2, Porcn, Rchy1, Fibcd1, Fzd4, Mc2r, Usp25, Mmgt1, Mex3c, Acap2, Zeb2, Slc24a5, Arhgef25, Lpar5, Ccn2, Arpc5, Rnf146, Zfp354b, Cdh11, Calhm5,
Mpzl1, Fbn2, Kcnmb1, Pdlim5, Lep, Arid1b, Commd1, Nr3c2, Cpne2, Trim27, Kctd12, Chek2, Cstf2t, Golga2, Zxdc, Dhx33, Thbs3, KIF4A, Ogfrl1, Epha7, Mrps24, Ttr, Sh3bgrl3, Gnptab, Gpam,
Nr4a3, Mas1, Prlr, Cby3, Pbxip1, Dennd2b, Sema3e, Dnajc16, Ncoa1, Cables1, Chst11, Zbtb6, Kif15, Ipp, Iqgap2, Prkag2, Rell1, Tnrc6c, Capsl, Traip, Qtrt1, Acsl1, St6galnac5, TTC30A, Fyb2,
Tnfrsf13c, Arc, Ccbe1, Kl, Col5a1, Sema3b, Ipmk, Zhx3, Serpini2, Tomm34, Chst2, Slc9a2, Slc1a1, Itln1, Mrpl41, Pole4, Mllt3, Ppid, Pde1a, Mylk3, Satb2, Mrtfa, Slc4a7, Dnase1l2, Nrcam,
Kcnk2, Crim1, Nagpa, Anxa7, Pou4f1, Unc93a, Stc2, Slc25a13, Slc14a2, Tm7sf3, Spag6, Neurod6, Clstn2, Ywhab, Tubgcp2, Gpd2, Or52i2, Egln3, Crls1, C8ORF46, Yeats2, Osmr, Adcy9, Cotl1, Slc9a4,
Foxg1, Zan, Cck, Cxcr4, Foxn2, Hpn, C2ORF40, Pde11a, Anxa9, Sh3rf1, Trim59, Arhgef16, Hes1, Itga7, Rbm22, Pcdhb6, Stim2, Mstn, Fgf13, Gabra2, Mindy3, Otud4, Orai2, Elk1, Riiad1,
Myl4, Fbxl13, Clec7a, Gnao1, Arfip1, KIAA2022, Htr3a, Ube2t, Efs, Ly75, Mphosph6, Lamp3, Ndst1, Pigh, Arf3, Tlr1, Tiparp, Dyrk2, Actr3, C11ORF57, Ociad2, Trpm3, Tut7, Ppp1r15b, Rgs14,
Mmp14, Sipa1l3, Slc31a1, Cd274, Spaca3, Rxrg, Hs6st3, Raver2, Gpr21, Pip5k1b, Cecr2, Gpa33, Parp1, Ooep, Cadm2, Top2a, Arhgap12, Rock2, Mrpl53, Rab8b, KIAA0247, Terb1, Ncor2, Rnf182, St6galnac2,
Grin2a, Rapgef2, Flad1, Echdc2, Ak4, Ddx60, Clic4, Chrd, Thpo, Fblim1, Zbtb20, Ar, Cttn, Phf20, Lrp10, Fbrsl1, Pyroxd2, Ube2g2, S100a3, Morc3, Rbm7, Dock4, Pcdhb3, Cdkn3, Myo3a,
Npy2r, Arhgef26, Dstn, Ptpru, Nlrp12, Rspo1, Sephs1, Ostm1, Gse1, Nfix, SERPINA3, Gpkow, Gpr12, Pcolce, Nat14, Gask1b, Fyn, Gsto1, Ednra, Ace, Ensa, Usp46, Antxrl, Sstr4, Bcl11a,
Srpx, Tgfb2, Golga7, Lix1, Vit, Errfi1, Zdhhc7, Wnt10a, Khdrbs3, Igfbp4, Efna3, Arg2, Zdhhc23, Sostdc1, Cacna2d4, Nxph2, Spink8, Tmprss3, Ppp1r7, Vamp2, Hunk, Zfc3h1, C8ORF34, H1f6, Il1r1,
Tmigd1, Pigw, Wdr54, Msrb2, Kazald1, Tle1, Tmprss11a, Matn2, LOC100129924, Shisa6, Ust, Pcdh20, Ccna1, Cldn2, Prkca, Abcc9, Kcnj6, Nrp1, Cnot2, Pdap1, Il16, Gng12, Tmem72, Patz1, Epha4,
Large1, Cfap100, Zfp488, Ctsc, Thbs4, Rnft2, Grik4, Ifngr2, Cnih2, Oplah, Spn, Ppm1e, Mycbpap, Pltp, Cd9, Klhl2, Pkp2, Cpt1c, Prc1, Gpt2, Plcb2, Anxa11, Cnih3, Tbpl2, Ulk4,
Cpa3, Crisp1, Lct, Gabra5, Pawr, Gpr161

Down-regulated or lower (467):
Aanat, Abcc12, Acly, Acss3, Actr5, Adam30, Adamts2, Adcy7, Adcyap1, Adgre5, Adgrf3, Adgrg2, Adora3, Aida, Akap12, Aldh9a1, Alms1, Amy2b, Ank1, Ankrd24, Ankrd55, Ankrd6, Apc2, Hap1, Aqp9,
Areg, Arhgap36, Arhgef15, Arhgef40, Arid3a, Arl10, Armcx3, Arrdc1, Asb15, Ascl1, Atoh1, Atp13a4, Atp2a3, Avil, Baiap3, Banf2, Batf, Bche, Bcl2, Bdkrb1, Bhmt2, Blvra, Bmx, Bnc2, Bpifa1,
Bpifa3, Brca2, Brs3, Btc, C1qtnf6, C20ORF195, C7ORF34, C7ORF62, Cacna2d2, Cacng4, Calb2, Camk2d, Camsap3, Caskin2, Catsper2, Cbln1, Ccdc182, Ccno, Cd302, Cd48, Cd83, Cdc25a, Cdcp1, Cdh22, Cdh23,
Cdhr2, Cdkl1, Ceacam20, Cfb, Chml, Cideb, Clcn5, Cnn1, Cntn5, Col15a1, Col2a1, Colec11, Coro2a, Cox16, Cpxm1, Cr1l, Crip1, Crlf2, Crybg2, Csdc2, Cst8, Ctnna3, Cyp1a2, Cyp1b1, Cyp39a1,
Dbp, Dctd, Dennd2c, Depdc7, Dhrs3, Dkk1, Dlk1, Dmbx1, Dna2, Dnajb4, Dnmt3b, Dpysl5, Drd3, Dynlt5, E2f3, Eaf1, Ebf2, Ebf4, Ece2, Ecel1, Edn3, Efhd1, Ehd4, Eif2ak1, Eif2b3,
Elmo1, Elmo3, Entpd2, Entpd3, Eogt, Epha8, Esr2, Esyt1, Etfrf1, Evl, Exosc3, Fabp12, FAM127A, Fam20c, Fbxl4, Fbxo3, Fcgrt, Fermt3, Fgd5, Fgf23, Fgf6, Fgfr3, Fhit, G6pc2, G6pdx,
Gabrg1, Gabrp, Gabrq, Gal, Galnt13, Galr1, Gbx2, Gch1, Gcnt2, Gem, Gfus, Ghr, Gipc2, Gkap1, Glb1l, Gli1, Glra1, Glra3, Glud1, Golt1a, Gpld1, Gpr101, Gpr139, Gpr153, Gpr6,
Gpr75, Gpr82, Gpr87, Gpsm1, Gpx3, Gpx5, Grb10, Gria4, Grid2, Grid2ip, Grin3b, Gtf2ird1, Ngb, Haus4, Hcn3, Hhat, Hlx, Hoxb13, Hoxb6, Hpcal1, Hs6st2, Hsf4, Htr7, Hus1, Ifit1,
Igdcc4, Igsf10, Igsf3, Il17rb, Ildr1, Ing5, Insl5, Ints9, Iqcf1, Iqsec3, Irf1, Irx2, Irx4, Isl1, Isoc1, Isyna1, Itga10, Itga2, Itgae, Itgb3bp, Itgb6, Itih3, Itih5, Kat2b, Kcne5,
Kcnh2, Kcnh8, Kctd19, Kctd8, Kctd9, Kdelr2, Klhl1, Klhl25, Krcc1, Kremen2, Krt14, Krt17, Krt26, Lctl, Ldoc1, Lfng, Lgals8, LGALS9B, Lgr5, Lhfpl3, Lhx5, Lims1, Lingo2, LOC102723899, Lpin1,
Lrig1, Lrrc27, Lsm5, Mab21l1, Mageb1, Maged2, Map2k3, Mapk12, Ebf3, Mcc, Mei1, MGC50722, Minar1, Mlana, Mmel1, Mmp3, Mrap2, Mrgprg, Mrpl19, Ms4a13, Mvk, Myh7, Myl9, Mylk, Myo10,
Myom1, Myom3, N4bp2, Nat1, Ncam1, Nell1, Nherf2, Nhlh1, Nit2, Nlrc4, Myc, Nova1, Nox1, Npffr2, Nr1h3, Tec, Nrg2, Nrp2, Ntng1, Nts, Or10v1, Otop3, Otp, P2ry10, P2ry2,
Pabpc4l, Pacsin2, Pafah1b3, Palld, Pappa, Pappa2, Pard6g, Pbx3, Pctp, Pdgfrl, Pdp2, Pgm1, Phox2a, Pilra, Pip5kl1, Pla2g4c, Pla2g6, Plb1, Plcd4, Plcxd2, Pld1, Pld5, Pnma5, Podxl2, Ppcs,
Prlhr, Prmt1, Prmt6, Prokr2, Prpf4, Prss56, Prune2, Ptchd1, Ptgfr, Ptpn18, Pym1, Rab37, Rab39a, Radil, Rap2c, Rapsn, Rasa4, Rec8, Ret, Rftn1, Rimklb, Rims3, Rassf4, Rinl, Rit2,
Rnase6, Rraga, Rreb1, Rufy4, Rxfp4, S1pr4, Samd4, Samhd1, Sardh, Scamp3, Scg2, Scrib, Sdsl, Sema4g, Senp1, Septin10, Sftpc, Spp1, Sh2b2, Shh, Shkbp1, Slc10a4, Slc10a7, Slc12a3, Slc17a6,
Slc18a3, Slc22a2, Slc22a5, Slc25a31, Slc25a45, Slc25a47, Slc34a1, Slc41a3, Slc44a4, Slc4a4, Slc6a11, Slc6a12, Slc8a3, Slitrk6, Snx20, Snx22, Sod1, Spag1, Spag11b, Spata20, Spata9, Spats1, Spint4, Spmap2l, Spryd4,
Stil, Stk31, Sv2c, Syn3, Syt4, Tacr1, Tacr3, Taok2, Tbc1d4, Tcirg1, Polk, Tex101, Tex12, Tfb1m, Tfcp2, Tfpi, Tgif2lx1, Timp1, Tlr2, Tm9sf4, Tmc4, TMEM110-MUSTN1, Tmem120b, Tmem145, Tmem176a,
Tmem181a, Tmem35a, Tmprss12, Tmtc4, Tnfrsf14, Tnfrsf8, Tnni3k, Tnrc6a, Tpcn2, Tpo, Tpra1, Trim66, Tshz2, Tspan4, Tstd1, Ttc39a, Ttc9c, Ubd, UGT1A4, Usp50, Uts2, Vasp, Vat1, Vat1l, Vav1,
Vegfb, Vwa1, Vwa5b2, Wdr6, Wee2, Xrcc3, Zcchc12, Zdhhc19, Zfand2a, Zfhx3, Zfp521, Zfp608, Zfp618, ZNF208, ZNF395, Znhit6, Zscan10

Set: Field CA2, stratum oriens
